Organism: Homo sapiens
Source: miEAA, miRPathDB GO Biological process mature

microRNAs (14):
- hsa-miR-499a-3p
- hsa-miR-135b-5p
- hsa-miR-135a-5p
- hsa-miR-140-5p
- hsa-miR-200a-3p
- hsa-miR-200b-3p
- hsa-miR-223-3p
- hsa-miR-199a-5p
- hsa-miR-9-5p
- hsa-miR-196b-5p
- hsa-miR-708-5p
- hsa-miR-200c-3p
- hsa-miR-429
- hsa-miR-92b-3p

microRNA set: cardiac muscle hypertrophy in response to stress
